GOBP_HEART_TRABECULA_FORMATION
Homo sapiens, MSigDB 2026.2.Hs, GO biological process

heart trabecula formation

Exact source: GO:0060347

Members (9):
ADGRG6, BMP10, FHL2, FKBP1A, HEY1, HEY2, RBP4, TEK, TGFBR3
